Organism: Homo sapiens
Source: Gene Ontology annotations
Aspect: molecular function
Evidence codes: IDA direct assay

Genes annotated directly (1):
- AKR1C3 (aldo-keto reductase family 1 member C3): enables, IDA (has input prostaglandin D2(1-)) PMID:19487289

GO term: ketoreductase activity
Catalysis of the reduction of a ketone group to form the corresponding alcohol.
Identifier: GO:0045703
Parent terms: is a oxidoreductase activity, acting on CH-OH group of donors
